Organism: Homo sapiens
Source: miEAA, miRPathDB GO Biological process mature

microRNAs (2):
hsa-miR-130a-3p, hsa-miR-21-5p

microRNA set: tricuspid valve morphogenesis
